Set: GPCR, family 3, C-terminal
Species: Homo sapiens
Database: Harmonizome dataset InterPro Predicted Protein Domain Annotations
Link: https://www.ebi.ac.uk/interpro/entry/IPR017978
Set type: protein domain
Association: protein-protein domain associations by sequence similarity to domain signatures
Measurement: association by computational motif search

Genes (22):
- CASR (calcium sensing receptor)
- GABBR1 (gamma-aminobutyric acid type B receptor subunit 1)
- GABBR2 (gamma-aminobutyric acid type B receptor subunit 2)
- GPR156 (G protein-coupled receptor 156)
- GPR158 (G protein-coupled receptor 158)
- GPR179 (G protein-coupled receptor 179)
- GPRC5A (G protein-coupled receptor class C group 5 member A)
- GPRC5B (G protein-coupled receptor class C group 5 member B)
- GPRC5C (G protein-coupled receptor class C group 5 member C)
- GPRC5D (G protein-coupled receptor class C group 5 member D)
- GPRC6A (G protein-coupled receptor class C group 6 member A)
- GRM1 (glutamate metabotropic receptor 1)
- GRM2 (glutamate metabotropic receptor 2)
- GRM3 (glutamate metabotropic receptor 3)
- GRM4 (glutamate metabotropic receptor 4)
- GRM5 (glutamate metabotropic receptor 5)
- GRM6 (glutamate metabotropic receptor 6)
- GRM7 (glutamate metabotropic receptor 7)
- GRM8 (glutamate metabotropic receptor 8)
- TAS1R1 (taste 1 receptor member 1)
- TAS1R2 (taste 1 receptor member 2)
- TAS1R3 (taste 1 receptor member 3)
